GO term: protein catabolic process
Species: Candidozyma auris
Database: Gene Ontology annotations
Description: The chemical reactions and pathways resulting in the breakdown of a protein by the destruction of the native, active configuration, with or without the hydrolysis of peptide bonds.
Identifier: GO:0030163
Synonyms: cellular protein breakdown; cellular protein catabolic process; cellular protein catabolism; cellular protein degradation; protein breakdown; protein catabolism
Parent terms: is a macromolecule catabolic process; is a protein metabolic process
Child terms with annotated genes: protein quality control for misfolded or incompletely synthesized proteins (4); glycoprotein catabolic process (1); proteasomal protein catabolic process (18); modification-dependent protein catabolic process (73); mitochondrial protein catabolic process (1)
Aspect: biological process
Evidence codes: IEA electronic annotation

Genes annotated directly: acts upstream of or within, IEA (28):
- B9J08_000063
- B9J08_000275
- B9J08_001406
- B9J08_001414
- B9J08_001477
- B9J08_001616
- B9J08_002268
- B9J08_002406
- B9J08_002550
- B9J08_002568
- B9J08_002618
- B9J08_002767
- B9J08_002851
- B9J08_003435
- B9J08_003787
- B9J08_004503
- B9J08_005129
- B9J08_005478
- CJI97_001190
- CJI97_001266
- CJI97_001320
- CJI97_001521
- CJI97_002503
- CJI97_002566
- CJI97_003850
- CJI97_005117
- CJI97_005128
- CJI97_005270

Further genes annotated to more specific terms (68):
- B9J08_004647
- B9J08_002337
- B9J08_002430
- B9J08_001819
- B9J08_002736
- B9J08_002673
- CJI97_003240
- CJI97_002480
- B9J08_004363
- B9J08_002431
- B9J08_000598
- B9J08_005368
- CJI97_000495
- B9J08_004392
- CJI97_003667
- CJI97_001621
- CJI97_003149
- B9J08_003411
- CJI97_001694
- B9J08_003335
- CJI97_002558
- B9J08_003689
- CJI97_005213
- CJI97_003872
- B9J08_002749
- CJI97_004596
- CJI97_000600
- B9J08_000480
- CJI97_001598
- CJI97_004426
- B9J08_003077
- B9J08_002996
- CJI97_000143
- B9J08_004371
- CJI97_002112
- CJI97_004670
- B9J08_000658
- CJI97_001821
- CJI97_002907
- CJI97_005538
- CJI97_000660
- B9J08_001647
- CJI97_002698
- B9J08_004649
- CJI97_003415
- B9J08_002645
- B9J08_004240
- CJI97_004803
- B9J08_004068
- UBR2
- CJI97_003509
- CJI97_003454
- B9J08_002455
- B9J08_003168
- B9J08_001152
- CJI97_000276
- CJI97_003486
- B9J08_004948
- CJI97_004277
- B9J08_003228
- CJI97_003879
- CJI97_000613
- B9J08_001909
- B9J08_003243
- CJI97_001811
- CJI97_002284
- CJI97_004949
- B9J08_002160
